# encephalopathy due to defective mitochondrial and peroxisomal fission 2

Organism: Homo sapiens
Source: Alliance of Genome Resources disease annotations
Evidence codes: IAGP association of genotype and phenotype

A syndrome characterized by delayed psychomotor development, severe hypotonia with inability to walk, microcephaly, and abnormal signals in the basal ganglia that has material basis in homozygous or compound heterozygous mutation in the MFF gene on chromosome 2q36.

Associated genes (1):
- MFF (mitochondrial fission factor): implicated, IAGP

Identifier: DOID:0060994
Synonyms: EMPF2; Leigh-like basal ganglia disease-optic atrophy-peripheral neuropathy syndrome; MFF-RELATED CONDITION; MFF-related encephalopathy due to mitochondrial and peroxisomal fission defect
Parent terms: is a autosomal recessive disease; is a Encephalopathy due to Defective Mitochondrial and Peroxisomal Fission
